Set: decreased adiponectin level
Species: Mus musculus (genes given as human orthologs)
Database: Harmonizome dataset MPO Gene-Phenotype Associations
Description: reduced concentration of a protein hormone that regulates glucose homeostasis and metabolism of lipids; it is normally produced by adipose tissue (Mammalian Phenotype Ontology, MP_0004893)
Link: http://www.informatics.jax.org/searches/Phat.cgi?id=MP:0004893
Set type: phenotype
Association: gene-phenotype associations from phenotyping studies of knockout mice
Measurement: association by various assays depending on phenotype

Genes (23):
- ACTB (actin beta)
- ADIPOQ (adiponectin, C1Q and collagen domain containing)
- BCAT2 (branched chain amino acid transaminase 2)
- BSCL2 (BSCL2 lipid droplet biogenesis associated, seipin)
- CAV1 (caveolin 1)
- CCL13 (C-C motif chemokine ligand 13)
- CD36 (CD36 molecule (CD36 blood group))
- CES1 (carboxylesterase 1)
- GSTK1 (glutathione S-transferase kappa 1)
- IGFBP3 (insulin like growth factor binding protein 3)
- LEPR (leptin receptor)
- LIPE (lipase E, hormone sensitive type)
- MARK2 (microtubule affinity regulating kinase 2)
- MC4R (melanocortin 4 receptor)
- MSTN (myostatin)
- NCOA3 (nuclear receptor coactivator 3)
- NOS1 (nitric oxide synthase 1)
- NOS2 (nitric oxide synthase 2)
- NOS3 (nitric oxide synthase 3)
- PLSCR3 (phospholipid scramblase 3)
- PPARG (peroxisome proliferator activated receptor gamma)
- TBC1D4 (TBC1 domain family member 4)
- UCP2 (uncoupling protein 2)
